Organism: Mus musculus
Source: Gene Ontology annotations
Aspect: biological process
Evidence codes: IBA biological aspect of ancestor; IDA direct assay; IEA electronic annotation; IMP mutant phenotype; ISO sequence orthology; ISS sequence or structural similarity; TAS traceable author statement

Genes annotated directly (14):
- Adcy1 (adenylate cyclase 1): involved in, IEA; ISS; IBA; ISO
- Adcy10 (adenylate cyclase 10): involved in, IEA; ISS; ISO
- Adcy2 (adenylate cyclase 2): involved in, IEA; ISS; IBA; ISO
- Adcy3 (adenylate cyclase 3): involved in, IMP PMID:11055432; IEA; IBA; ISO
- Adcy4 (adenylate cyclase 4): acts upstream of or within, TAS PMID:7766992 | involved in, IEA; IBA; ISO
- Adcy5 (adenylate cyclase 5): acts upstream of or within, TAS PMID:7766992 | involved in, IEA; IBA; ISO
- Adcy6 (adenylate cyclase 6): involved in, IMP PMID:20466003; IEA; IBA; ISO
- Adcy7 (adenylate cyclase 7): acts upstream of or within, TAS PMID:7961850 | involved in, IEA; IBA; ISO
- Adcy8 (adenylate cyclase 8): involved in, IEA; IBA; ISO
- Adcy9 (adenylate cyclase 9): acts upstream of or within, IDA PMID:7575502; IDA PMID:8662814 | involved in, IBA; ISO; IEA
- Cartpt (CART prepropeptide): involved in, ISO; IEA
- Ntsr1 (neurotensin receptor 1): involved in, ISO; IEA
- Ptger2 (prostaglandin E receptor 2 (subtype EP2)): involved in, ISO; IEA
- Pth2 (parathyroid hormone 2): acts upstream of or within, TAS PMID:11818570

Genes annotated directly: involved in, ISO (4):
Adcyap1 Adcyap1r1 Ptger3 Ptger4

GO term: cAMP biosynthetic process
The chemical reactions and pathways resulting in the formation of the nucleotide cAMP (cyclic AMP, adenosine 3',5'-cyclophosphate).
Identifier: GO:0006171
Synonyms: 3',5' cAMP biosynthesis; 3',5' cAMP biosynthetic process; 3',5'-cAMP biosynthesis; 3',5'-cAMP biosynthetic process; adenosine 3',5'-cyclophosphate biosynthesis; adenosine 3',5'-cyclophosphate biosynthetic process
Parent terms: is a purine ribonucleotide biosynthetic process; is a cyclic nucleotide biosynthetic process; is a cAMP metabolic process
